ERI1 (Homo sapiens): relations recorded in curated interaction databases

ERI1 interacts with BLM (IntAct) [PMID 26496610]; BRD7 (BioGRID) [PMID 30940648]; CDCA5 (IntAct/BioGRID) [PMID 26496610]; CEP170P1 (IntAct/BioGRID) [PMID 26496610]; DRG1 (BioGRID) [PMID 35271311]; EIF3E (IntAct/BioGRID) [PMID 26496610]; EIF3G (BioGRID) [PMID 35271311]; EP300 (BioGRID) [PMID 33742100]; HNRNPD (BioGRID) [PMID 22863883]; LIN28A (IntAct) [PMID 34816099]; MAGEA10 (IntAct/BioGRID) [PMID 26186194, 28514442, 33961781]; MIF4GD (IntAct) [PMID 23804756]; MYC (BioGRID) [PMID 29467282, 35013218]; NR2C2 (BioGRID) [PMID 30463901]; NUDCD1 (IntAct) [PMID 29021621]; OGT (BioGRID) [PMID 32994395]; PHB2 (IntAct/BioGRID) [PMID 30021884]; PLEKHA4 (BioGRID) [PMID 31091453]; RACK1 (BioGRID) [PMID 35271311]; RIOK1 (BioGRID) [PMID 21081503]; RPL19 (BioGRID) [PMID 35271311]; RPS11 (BioGRID) [PMID 35271311]; RPS16 (BioGRID) [PMID 35271311]; SHFL (BioGRID) [PMID 35831314]; SLBP (IntAct/DIP/BioGRID) [PMID 14536070, 23329046].
ERI1 interacts with SRP68 (BioGRID) [PMID 35271311]; SSB (BioGRID) [PMID 35271311]; SYN1 (IntAct/BioGRID) [PMID 26496610]; TIPARP (BioGRID) [PMID 35439318]; TRIM25 (BioGRID) [PMID 29117863]; TRIM67 (BioGRID) [PMID 36215168]; VHL (BioGRID) [PMID 35205757]; WWP2 (BioGRID) [PMID 31048545]; XPO1 (BioGRID) [PMID 26673895].